Organism: Homo sapiens
Source: DGIdb

Targets (13):
- ALDH1A1 (aldehyde dehydrogenase 1 family member A1): DTC
- AR (androgen receptor): DTC
- CYP3A4 (cytochrome P450 family 3 subfamily A member 4): DTC
- EHMT2 (euchromatic histone lysine methyltransferase 2): DTC
- ESR1 (estrogen receptor 1): DTC
- GMNN (geminin DNA replication inhibitor): DTC
- HPGD (15-hydroxyprostaglandin dehydrogenase): DTC
- HSD17B10 (hydroxysteroid 17-beta dehydrogenase 10): DTC
- HTT (huntingtin): DTC
- KCNH2 (potassium voltage-gated channel subfamily H member 2): DTC
- MAPK1 (mitogen-activated protein kinase 1): DTC
- RORC (RAR related orphan receptor C): DTC
- VDR (vitamin D receptor): DTC

Compound: CAPTAN
